Organism: Homo sapiens
Source: miEAA, NPInter mature

microRNAs (42):
hsa-miR-369-3p, hsa-miR-651-5p, hsa-miR-518c-3p, hsa-miR-542-3p, hsa-miR-208a-3p, hsa-miR-516a-3p, hsa-miR-641, hsa-miR-1178-3p, hsa-miR-410-3p, hsa-miR-33a-3p, hsa-miR-18a-3p, hsa-miR-19a-3p, hsa-miR-525-3p, hsa-miR-377-3p, hsa-miR-148a-3p, hsa-miR-4313, hsa-miR-520a-3p, hsa-miR-561-3p, hsa-miR-3175, hsa-miR-208b-3p, hsa-miR-3121-3p, hsa-miR-216b-5p, hsa-miR-767-3p, hsa-miR-516b-3p, hsa-miR-138-1-3p,
hsa-miR-655-3p, hsa-miR-573, hsa-miR-33b-3p, hsa-miR-520d-3p, hsa-miR-382-3p, hsa-miR-19b-1-5p, hsa-miR-3201, hsa-miR-28-3p, hsa-miR-499a-3p, hsa-miR-2116-3p, hsa-miR-3149, hsa-miR-331-3p, hsa-miR-1294, hsa-miR-4330, hsa-miR-524-3p, hsa-miR-342-3p, hsa-miR-18b-3p

microRNA set: C6orf48
